Organism: Homo sapiens
Source: Harmonizome dataset CORUM Protein Complexes
Set type: protein complex
Association: protein-protein complex associations from curated complexes
Measurement: association by literature curation

Genes (11):
MARS1 AIMP1 EPRS1 IARS1 RARS1 QARS AIMP2 DARS1 EEF1E1 LARS1 KARS1

Set: Multisynthetase complex
A multienzyme complex found in all multicellular eukaryotes composed of eight proteins with aminoacyl-tRNA synthetase activities (abbreviated as: ArgRS, AspRS, GluProRS, GlnRS, IleRS, LeuRS, LysRS, MetRS where RS is the enzyme, preceded by the amino acid it uses as a substrate) as well as three non-synthetase proteins (p43, p38, and p18) with diverse functions. Several of these subunits are known dimers, so the total polypeptide count in the multisynthetase complex is at least fifteen. All of the enzymes in this assembly catalyze the same reaction, the covalent attachment of an amino acid to either the 2'- or 3'-hydroxyl of the 3'-terminal adenosine of tRNA, but using different substrates. (Gene Ontology, GO_0017101)
Link: http://mips.helmholtz-muenchen.de/genre/proj/corum/complexdetails.html?id=3040
